Xiphophorus hellerii: curated Gene Ontology annotations
Source: UniProt-GOA
Evidence codes: ISS sequence or structural similarity

DNA damage response (biological process, GO:0006974)
- tp53 (Cellular tumor antigen p53): involved in, ISS

positive regulation of transcription by RNA polymerase II (biological process, GO:0045944)
- tp53: involved in, ISS

reelin-mediated signaling pathway (biological process, GO:0038026)
- fyn (Tyrosine-protein kinase Fyn): involved in, ISS

molecular condensate scaffold activity (molecular function, GO:0140693)
- tp53: enables, ISS

promoter-specific chromatin binding (molecular function, GO:1990841)
- tp53: enables, ISS

cytoplasm (cellular component, GO:0005737)
- tp53: located in, ISS

mitochondrion (cellular component, GO:0005739)
- tp53: located in, ISS

nucleus (cellular component, GO:0005634)
- tp53: located in, ISS
